GO term: somite specification
Species: Gallus gallus
Database: Gene Ontology annotations
Description: The process in which individual somites establish identity during embryogenesis.
Identifier: GO:0001757
Parent terms: is a segment specification; is a embryonic pattern specification; part of somitogenesis
Aspect: biological process
Evidence codes: IEA electronic annotation

Genes annotated directly (1):
- COBL (cordon-bleu WH2 repeat protein): involved in, IEA
